Organism: Homo sapiens
Source: miEAA, NPInter mature

microRNAs (1):
hsa-miR-615-3p

microRNA set: CELSR1
